Organism: Homo sapiens
Source: Enrichr library Jensen COMPARTMENTS
Set type: proteins located in a subcellular compartment
Resource: http://compartments.jensenlab.org/

Genes (18):
SYMPK ADGRL2 CD79A SEC13 GOLGB1 UBE2D1 AGTR2 PCSK6 BMERB1 GOLGA2 POLR2A TRIM37 PTS C4BPA MBL2 TNFRSF14 GRM1 APP

Set: Polar tube
